Set: DOCK3
Species: Homo sapiens
Database: Harmonizome dataset Pathway Commons Protein-Protein Interactions
Description: dedicator of cytokinesis 3. This gene is specifically expressed in the central nervous system (CNS). It encodes a member of the DOCK (dedicator of cytokinesis) family of guanine nucleotide exchange factors (GEFs). This protein, dedicator of cytokinesis 3 (DOCK3), is also known as modifier of cell adhesion (MOCA) and presenilin-binding protein (PBP). The DOCK3 and DOCK1, -2 and -4 share several conserved amino acids in their DHR-2 (DOCK homology region 2) domains that are required for GEF activity, and bind directly to WAVE proteins [Wiskott-Aldrich syndrome protein (WASP) family Verprolin-homologous proteins] via their DHR-1 domains. The DOCK3 induces axonal outgrowth in CNS by stimulating membrane recruitment of the WAVE complex and activating the small G protein Rac1. This gene is associated with an attention deficit hyperactivity disorder-like phenotype by a complex chromosomal rearrangement. [provided by RefSeq, Aug 2010] (NCBI Entrez Gene Database, 1795)
Link: http://www.ncbi.nlm.nih.gov/gene/1795
Set type: interacting protein
Association: protein-protein associations from low-throughput or high-throughput protein-protein interaction data
Measurement: association by data aggregation

Genes (14):
ABL1 CALM1 CRK FYN GRB2 KHDRBS1 NCK1 NEDD9 NRF1 PIK3R1 PSEN1 PSEN2 SRC UBC
